microRNA set: T-helper 17 type immune response (GO:0072538)
Species: Rattus norvegicus
Database: miEAA, GO Annotations indirect mature

microRNAs (5):
- rno-miR-34a-5p
- rno-miR-124-3p
- rno-miR-17-5p
- rno-miR-98-5p
- rno-miR-34a-3p
